# regulation of nucleus size (GO:0097298)

Organism: Mus musculus
Source: miEAA, GO Annotations indirect mature

microRNAs (2):
mmu-miR-26a-5p, mmu-miR-7b-5p
